Curated Gene Ontology annotations of one organism
Evidence codes: ISS sequence or structural similarity

anchoring junction (cellular component, GO:0070161)
- SIGMAR1 (Sigma non-opioid intracellular receptor 1): located in, ISS

cytoplasmic vesicle (cellular component, GO:0031410)
- SIGMAR1: located in, ISS

endoplasmic reticulum membrane (cellular component, GO:0005789)
- SIGMAR1: located in, ISS

lipid droplet (cellular component, GO:0005811)
- SIGMAR1: located in, ISS

membrane (cellular component, GO:0016020)
- SIGMAR1: located in, ISS

mitochondrial inner membrane (cellular component, GO:0005743)
- MT-CYB (Cytochrome b): located in, ISS

nuclear envelope (cellular component, GO:0005635)
- SIGMAR1: located in, ISS

nuclear inner membrane (cellular component, GO:0005637)
- SIGMAR1: located in, ISS

nuclear outer membrane (cellular component, GO:0005640)
- SIGMAR1: located in, ISS

plasma membrane (cellular component, GO:0005886)
- SIGMAR1: located in, ISS

postsynaptic density (cellular component, GO:0014069)
- SIGMAR1: located in, ISS

postsynaptic density membrane (cellular component, GO:0098839)
- SIGMAR1: located in, ISS

regulation of neuron apoptotic process (biological process, GO:0043523)
- SIGMAR1: involved in, ISS

Organism: Mustela erminea
